Organism: Mus musculus
Source: miEAA, miRTarBase mature

microRNAs (1):
mmu-miR-124-3p

microRNA set: Ydjc
